Organism: Mus musculus
Source: DoRothEA, low-confidence levels D and E
Confidence scale: A (highest, curated) to E (lowest, predicted from motifs or co-expression)

Confidence E, negative mode of regulation (752):
Ccdc117, Rnf6, Celf1, Rtn4, Bnip2, Akirin2, Pik3ap1, Thsd4, Psme4, Eif4g2, Ncbp2, Kcnq2, Etf1, Ifngr1, Praf2, Ints12, Zbtb10, Spata31, Sun1, Fbxo5, Tmem33, Nrep, Parp1, Drc11, Mbnl2,
Ptk2b, Fcgr2b, Mgat5, Ythdf3, Rit1, Fnip1, Rb1cc1, Uimc1, Map3k21, Rpl7l1, Set, Sox11, Atp6v1b2, Asic1, Ptpn9, Rhbdd1, Tgoln1, Slc36a4, Rnf13, Purb, Ctbp2, G3bp1, Ctsc, Crmp1, Fam98a,
Azi2, Mtmr9, Jph3, Phtf1, Rps6ka3, Sppl2a, Bcor, Zbtb7b, Ect2, Dnaja1, Pip4p2, 1700123O20Rik, Sla, Mapre1, Nol11, Dedd, Kat6b, Sp3, Mapk1ip1l, Pik3r1, Sdad1, Ogfod1, Crk, Txnl1, Riok2,
Mapre3, Ccnd2, Rnf112, Cacna1h, Ppp1r8, Ctcfl, Tlr4, Fos, Mfap1b, Cers2, Zbtb39, Hmx1, Mrpl14, Uba3, Adamts10, Zfp128, Gse1, Ttpal, Ranbp6, Hectd1, Ube2e3, Npas2, Ifnar2, Gad1, Eps15,
Itpripl2, Crlf2, Fpr1, Gspt2, Naa15, Ikzf4, Schip1, Afdn, Cdc25c, Irx4, Edem3, Epcam, Cnot11, Meis2, Snrnp70, Morf4l2, Sbno1, Pdp1, Usp9x, Cers6, Zbtb34, Hspa13, Cbx8, Crx, Ago2,
Ddx50, Etv3, Pkib, Sav1, Pbrm1, Pus3, Cr1l, Crebrf, Rfx4, Gspt1, Rab27a, Eri1, Slitrk3, Nanp, Ptpa, Kbtbd8, Pogk, St8sia5, Plekhb2, Tpm4, Ythdf2, Mrpl50, Sptlc2, Igsf1, Iqschfp,
Tfam, Asb7, Pak1, Xpo4, Eid2, Hoxd3, Kctd20, Cmtm6, Klhl11, Adamts1, Rassf2, Zbtb6, Prkar1a, Gabra2, Ficd, Stat6, Cachd1, Mbd6, Atp11a, Usb1, Fbxo28, Snip1, Nat2, Myd88, Zbtb33,
Pbx3, Kremen2, Alg11, Dusp9, Fzd10, Morf4l1, Dnttip2, Stk24, Tet3, 2900026A02Rik, Tmem63b, S100a2, D5Ertd579e, Mapk1ip1, Pxn, Cend1, Nup50, Polr2b, Osmr, Man1a2, Pafah1b1, Med1, Cd53, Igsf8, Syne1,
Kbtbd2, Son, Tlr1, Grid1, Gabbr1, Sh3bp1, Rab3gap1, Hnrnpf, Ccnj, Nup50l, Gpt, Idi1, Dnaaf2, Nipa2, Msl2, Ube2k, Usp43, Abl2, Utp11, Lcmt2, Phyhd1, Prr12, Capzb, Tmed8, Slc6a8,
Znrf1, Gk, Rbmx, Tram1, Copa, Adam17, Cep72, E2f3, Cpsf2, Mob1a, Ube2d1, Zfp189, Itgav, Bmi1, Mgat2, 1600012H06Rik, Zswim9, Usp38, Bcl10, Alg1, Cnbp, Nqo1, Riiad1, Adgrb2, Pdpk1,
Ebag9, Ppm1a, Lyn, Wdcp, Zfp639, Atp2b3, Marchf6, Nabp1, Mro, Uvrag, Sgms2, Tjp3, Crkl, Sde2, Zfp105, Chuk, Wwc2, Csf1, Sacs, Gpn3, Smim10l1, Snap23, Hs3st6, Ctr9, Nt5dc2,
Zbtb2, Scrt1, Met, Zbtb18, Dnajc14, Igdcc3, Sprtn, Aggf1, Tmem170, Hipk2, Glipr1, Dis3, Samsn1, Jazf1, Prkaca, Ccr1, Bach1, Tmx1, Acsl3, Lbr, Cdc50a, Virma, Rmi1, Mrpl38, Tes,
Neurod2, Ppp1r1a, Trappc8, D1Pas1, Fads2, Ccdc47, Tmem185b, Bag3, Map1a, Srgn, Acsl4, Psmd12, Caprin1, Cabp4, Dr1, Crybg3, Msantd4, Klhl15, Spmip5, Zzef1, Urb2, Sephs2, Podxl, Ddx52, Ypel3,
Prmt6, Fbxo30, Tnrc6b, Gngt1, Pim3, Eif3a, Ubtf, Lpcat1, Mark2, Fut4, Atp1b2, Hyal1, Tor1a, Yap1, Zfp827, Smarca5, Rnaseh1, Pole3, Rpf1, Kpnb1, Adcy6, Bsg, Haus2, Spty2d1, Tmed5,
Casp3, Utp3, Ssb, Champ1, Tmlhe, Fbxo45, Entpd7, B3gnt2, Ttc39a, Gabrq, Cdk16, Tyw2, Plcb1, Lpgat1, Fastkd5, Akirin1, Irf2bpl, Mideas, Atxn1l, Trim13, Tfdp1, Tm9sf1, Txndc12, Adprh, Agpat3,
Mta3, Clp1, Rrp1b, Baz2b, Lcp1, Thbs3, 4930444P10Rik, Casq1, Rtl6, Gpatch11, Ube3c, Ppp1r16b, Baz1b, Zc3h13, Nutf2-ps1, Gata4, Gcc1, Nscme3l, Cecr2, Fam53c, Trappc3, Ado, Gcat, Lrrc19, Cbll1,
Cdv3, Trim44, Grina, Eif2s1, Zfp24, Btg4, Grtp1, Mcoln3, Fbxl20, Csrnp2, F7, Pbx2, Sh2b3, Tnnt1, Stra6, Rnf41, Top1, Gcnt3, Trip12, Tank, Kcnt2, Thrap3, Dok1, Plagl2, Eloa,
Macir, Pomk, Arrdc4, Trp53rka, Nras, Fezf2, Taf5l, Cpeb2, Ubxn2b, Gmfb, Amd1, Ube2j1, Iglon5, Nucleolin, Baz1a, Gpr65, Nlrc4, Eaf1, Txnrd1, Kcnc1, Zfp65, Rp2, Vopp1, Zcchc24, Prokr2,
Dph3, Gpr75, Sike1, Ddx18, Flot1, Cd36, Scube3, Ankrd50, Klhl2, Nutf2, Slc61a1, Klf6, Zbed4, Plxnb2, Fen1, Ctdsp2, Il12rb2, Ublcp1, Arf6, Plek, Tet1, Erg28, Ccr1l1, Ptgis, BC031181,
Tspan14, Atf1, Nr2f1, Mief1, Nus1, Mars2, Zc3hav1, Rest, Chrm3, Tamalin, Smap1, Slc7a10, Rap1gap, Meaf6, Adnp, Aatk, Rsbn1, Utp23, Cbl, Slc41a2, Pcbp4, Mfap3, Abhd5, Pou6f2, Rgs18,
Pnpla8, Asah1, C030006K11Rik, Socs4, Svopl, Spred3, 4930453N24Rik, Slc45a2, Nfatc4, Arxes1, Foxj2, Fbn2, B230219D22Rik, Zfp770, Senp7, Tex30, Qki, Tcf7l2, Trp53i11, Apbb1, Ddx3x, Fem1b, Nat3, Ywhag, Slc9d1,
Mtx1, Bcas3, Skil, Smim13, Pde12, Zfp217, Nip7, Amd2, Rnf212, Kmt2c, Ccnyl1, Lemd3, Ptp4a2, Rrad, Lig4, Exoc8, Zfp597, D17H6S53E, Zeb1, Adcy7, Dlg4, Bid, Inava, Cmtr2, Hccs,
Setbp1, M6pr, Homer3, Ganab, Cpeb4, Sec24a, Abhd13, Hps6, Socs6, Rcn1, Nrbf2, Cnpy1, Phf3, Mfap1a, Paqr6, Lin28a, Atf6, Ptger2, Zfp385a, Sct, Trappc2l, Plpp2, Rbm12, Nolc1, Heatr1,
Suv39h2, Asnsd1, Riox1, Eif5, Alox12b, Stc2, Tubb3, Fam222b, Vcpip1, Wapl, Trp53rkb, Hs3st3b1, Rc3h2, Klhl9, Tlcd3b, Mrgprf, Gdnf, Asxl1, Zfp516, Cep70, Gtf2e1, Gng10, Nin, Rpn1, Zkscan2,
Cab39, Pde9a, Ilf2, Pcnx1, Irs2, Adar, Loxl3, Hspa4, Trappc10, Nat1, Chrd, Naa50, Llph, Derl1, Rab7b, Mgat4a, Psip1, Mak16, Arih2, Tor1b, Gtf2i, Xrn2, Kpna1, Tymp, Apoa2,
Gimap6, Shc1, Soat1, Scrn3, Hspa8, Zfp62, Arxes2, Tex10, Lrrc25, Lypla1, Ssh1, Alg2, Klhl36, Rev1, Recql, Atp8b2, Mtrf1l, Rnf139, Nova2, Bag5, Zmym3, Mrfap1, Slc34a3, Mad2l1bp, Cpd,
Rfx7, Sar1b, Eml5, Kpna6, Gnpnat1, Twist1, Hnrnpd, Hnrnpa3, Serping1, Cstf2t, Prph, 6030458C11Rik, Mllt6, Cnep1r1, Gtf3c4, Pafah1b2, Rnf208, Syt1, Plekhb1, Smcr8, Pam16, Rcor3, Ubap1, Zfp78, Polr2d,
Ctxn1, Ddx20, Ywhaz, Slc25a37, Gna12, Acvr2b, Rasgrf1, 2010003K11Rik, Ptpre, Plaa, Scamp1, Eif1ad, E2f6, Tfap2a, Slc26a8, Rps5, Vezf1, Ppp1r15b, Zfand3, Arhgef16, Slc30a1, Zfp689, Agfg1, Sco1, Panx1,
Ncoa5, Ptprj, Bdnf, Dennd5b, Mtf1, Brwd1, Zfp644, Ube4a, Crtc3, Trmt10c, Maz, Nap1l1, Ranbp2, Spry1, Thoc2, Fcgr3, Fat1, Tram1l1, Wdr37, Mis12, Ifnar1, Topors, Dusp6, Tcp1, Memo1,
Gabrb2, Rbmxl1, Eif5a, Mtmr6, Rapgef2, Zfp518b, Ptprc, Ice1, Hnrnpa0, Tigar, Pak2, Atmin, Xpo1, Plekhg2, Sf3a3, Nkapd1, Mex3c, G3bp2, Mtrex, Slc66a2, Luzp1, Arid3a, Ano9, Huwe1, Nbeal2,
Tmem167, Slc44a5

Transcription factor: Zfp281 (zinc finger protein 281)
